general transcription initiation factor binding
Gallus gallus, Gene Ontology annotations

Binding to a general transcription initiation factor, a protein that contributes to transcription start site selection and transcription initiation.

Identifier: GO:0140296
Parent terms: is a transcription factor binding
Child terms with annotated genes: RNA polymerase III general transcription initiation factor binding (2); RNA polymerase II general transcription initiation factor binding (11); RNA polymerase I general transcription initiation factor binding (1); TBP-class protein binding (12)
Aspect: molecular function
Evidence codes: IEA electronic annotation

Genes annotated directly: enables, IEA (6):
HSF1 IGHMBP2 JUN PSMC5 THAP8 THRA

Further genes annotated to more specific terms (23):
- A0A8V0YCN1
- AHR1A (aryl hydrocarbon receptor 1 alpha)
- AR (androgen receptor)
- BRF1 (BRF1, RNA polymerase III transcription initiation factor 90 kDa subunit)
- BRF2 (BRF2 RNA polymerase III transcription initiation factor subunit)
- BTAF1 (B-TFIID TATA-box binding protein associated factor 1)
- CAND2 (cullin associated and neddylation dissociated 2 (putative))
- CTDP1 (CTD phosphatase subunit 1)
- DR1 (down-regulator of transcription 1)
- ERCC4 (ERCC excision repair 4, endonuclease catalytic subunit)
- ESR1 (estrogen receptor 1)
- GTF2B (general transcription factor IIB)
- HNRNPU (heterogeneous nuclear ribonucleoprotein U)
- MTOR (mechanistic target of rapamycin)
- NOP58 (NOP58 ribonucleoprotein)
- NR3C1 (nuclear receptor subfamily 3 group C member 1)
- POLR1E (RNA polymerase I subunit E)
- TAF1 (TATA-box binding protein associated factor 1)
- TAF7 (TATA-box binding protein associated factor 7)
- TBP (TATA-box binding protein)
- YEATS2 (YEATS domain containing 2)
- ZBTB43 (zinc finger and BTB domain containing 43)
- ZNHIT6 (zinc finger HIT-type containing 6)
